mitochondrial seryl-tRNA aminoacylation
Rattus norvegicus, Gene Ontology annotations

The process of coupling serine to seryl-tRNA in a mitochondrion, catalyzed by seryl-tRNA synthetase. In tRNA aminoacylation, the amino acid is first activated by linkage to AMP and then transferred to either the 2'- or the 3'-hydroxyl group of the 3'-adenosine residue of the tRNA.

Identifier: GO:0070158
Parent terms: is a seryl-tRNA aminoacylation; is a tRNA aminoacylation for mitochondrial protein translation
Aspect: biological process
Evidence codes: IBA biological aspect of ancestor

Genes annotated directly (1):
- Sars2 (seryl-tRNA synthetase 2, mitochondrial): involved in, IBA
